Galactose
Mus musculus, miEAA, SM2miR mature

microRNAs (29):
mmu-miR-16-5p, mmu-miR-10a-5p, mmu-miR-150-5p, mmu-miR-22-3p, mmu-miR-10b-5p, mmu-miR-15a-5p, mmu-miR-196a-5p, mmu-miR-34c-5p, mmu-miR-142a-3p, mmu-miR-374b-5p, mmu-miR-126a-3p, mmu-miR-196b-5p, mmu-miR-411-5p, mmu-miR-335-3p, mmu-miR-1a-3p, mmu-miR-21a-5p, mmu-miR-191-5p, mmu-miR-322-5p, mmu-miR-872-5p, mmu-miR-25-3p, mmu-miR-27b-3p, mmu-miR-218-5p, mmu-miR-125b-5p, mmu-miR-30c-5p, mmu-miR-29b-3p,
mmu-miR-32-5p, mmu-miR-295-3p, mmu-miR-9-5p, mmu-miR-30a-5p
